PMC9163145-mmc7.xlsx-M62-CAMK1 CAMK1
Homo sapiens, Enrichr library Rummagene kinases

Study: PMC9163145
Set type: gene sets mined from supplementary tables of open-access papers
Resource: https://rummagene.com/

Genes (365):
ABCC8, ABCC9, ADAM11, ADAM22, ADAM33, ADGRG6, AKAP1, AKAP11, AKAP12, AKAP5, AKAP6, AKAP7, AMIGO1, ANK2, ANKRD52, ANO10, APELA, AQP2, ARL14EPL, ASPH, ATP1A2, ATP2A2, ATP2A3, ATP2B1, ATP2B2,
ATP2B3, ATP2B4, ATXN10, CABP1, CABP4, CACNA1A, CACNA1B, CACNA1C, CACNA1D, CACNA1E, CACNA1F, CACNA1G, CACNA1H, CACNA1I, CACNA1S, CACNA2D1, CACNA2D3, CACNA2D4, CACNB1, CACNB2, CACNB4, CACNG1, CACNG2, CACNG3, CACNG4,
CACNG5, CACNG6, CACNG7, CACNG8, CALHM1, CALM1, CALM2, CALM3, CALML3, CALML4, CALML5, CAMK1D, CAMK1G, CAMK2N2, CAMK4, CAMKK1, CAMKK2, CAPN10, CATSPER1, CATSPER2, CATSPER3, CATSPER4, CATSPERB, CATSPERD, CATSPERE,
CATSPERG, CATSPERZ, CAV2, CAV3, CBARP, CCDC60, CDC123, CDH23, CDIN1, CDKAL1, CHRNA10, CKMT1A, CKMT1B, CLCN1, CLCN2, CLRN2, CLRN3, CNTN1, CSN3, DAPK1, DAPK2, DAPK3, DESI2, DPP10, DPP6,
DPPA2, DRC10, DRC11, DRC8, DRC9, EEF2K, EFHC1, ENKUR, ENTPD7, FAM167B, FCRL6, FGF12, FGF14, FGFRL1, FKBP1B, FLOT1, FRA10AC1, GGT1, GGT2P, GGT3P, GGTLC1, GGTLC2, GGTLC3, GJA4, GJB2,
GJB3, GJC3, GLDN, GLOD4, GRID1, GUCY1A1, GUCY1A2, GUCY1B1, HAPLN2, HCN4, HHLA1, HPCA, IGLON5, IGSF11, IHO1, INAFM1, IRAG1, IRX5, ISOC2, JPH1, JPH2, JSRP1, KATNAL2, KCNA1, KCNA10,
KCNA2, KCNA3, KCNA4, KCNA5, KCNA6, KCNA7, KCNAB1, KCNAB3, KCNB1, KCNB2, KCNC1, KCNC2, KCNC3, KCNC4, KCND1, KCND2, KCND3, KCNE1, KCNE2, KCNE3, KCNE4, KCNE5, KCNF1, KCNG1, KCNG2,
KCNG3, KCNG4, KCNH1, KCNH2, KCNH3, KCNH4, KCNH5, KCNH6, KCNH7, KCNH8, KCNIP1, KCNIP2, KCNIP3, KCNIP4, KCNJ11, KCNJ12, KCNJ13, KCNJ14, KCNJ18, KCNJ8, KCNK10, KCNK15, KCNK2, KCNK3, KCNK4,
KCNK5, KCNK6, KCNK9, KCNMA1, KCNMB1, KCNMB2, KCNMB3, KCNMB4, KCNN1, KCNN2, KCNN3, KCNQ1, KCNQ2, KCNQ3, KCNQ4, KCNQ5, KCNS1, KCNS2, KCNS3, KCNT1, KCNU1, KCNV1, KCNV2, KCTD17, KCTD2,
KCTD5, LGI1, LGI2, LGI4, LRRC26, LRRC52, LRRC8A, LRRFIP2, MARCKS, MPPED1, MRGPRD, MYLK2, MYRFL, NAALADL1, NAV1, NCS1, NFASC, NIPSNAP1, NOS1AP, NRCAM, NRGN, NUDT6, OC90, OLFM1, ORAI2,
ORAI3, OTOL1, OTOP1, PAM, PANX1, PCDH19, PHF11, PHKA1, PHKA2, PHKB, PHKG1, PHKG2, PHLDA2, PIRT, PKD1L3, PLEKHA6, PLEKHG4, PLN, PNMA2, PPM1F, PPP1R3A, PRDM11, PRDM12, PRDM5, PRKG1,
PRKG2, PRR22, RANGRF, RBM6, RIMBP2, RNF122, RNF24, RNPEP, RYR1, RYR2, RYR3, S100G, SAMD11, SARAF, SBSN, SCARF2, SCN10A, SCN11A, SCN1A, SCN1B, SCN2A, SCN2B, SCN3A, SCN3B, SCN4A,
SCN4B, SCN5A, SCN8A, SCN9A, SCNM1, SETDB2, SIGMAR1, SLC12A3, SLC35F3, SLC35G1, SLC38A3, SLC66A3, SLC67A1, SLC8A1, SLC8A2, SLC8A3, SLC8B1, SLC9B1, SLN, SMIM3, SNTA1, SPEG, SRI, STAC3, STIM1,
STIM2, STK33, SYT5, TC2N, TCAF1, TENM4, TENT5B, TLX2, TMEM150A, TMEM263, TPRA1, TRAM2, TRDN, TRIM7, TRPA1, TRPC1, TRPC3, TRPC4, TRPC5, TRPC6, TRPC7, TRPM3, TRPM4, TRPM8, TRPV1,
TRPV2, TRPV3, TRPV4, TRPV5, TRPV6, TSPAN8, TTF2, UHMK1, VSNL1, ZBTB46, ZCCHC14, ZDHHC21, ZG16, ZNF32, ZNF804A
